Disease: primary ciliary dyskinesia 13
Species: Homo sapiens
Database: GenCC gene-disease validity submissions
Identifier: MONDO:0013174

Genes (1):
- DNAAF1 (dynein axonemal assembly factor 1): definitive (autosomal recessive, ClinGen) PMID:18385425 PMID:19944400; strong (autosomal recessive, Labcorp Genetics (formerly Invitae)) PMID:19944400 PMID:19944405; strong (autosomal recessive, PanelApp Australia) PMID:19944400 PMID:19944405
